Organism: Xenopus laevis
Source: Gene Ontology annotations
Aspect: molecular function
Evidence codes: IEA electronic annotation

Genes annotated directly (2):
- enpp3.L: enables, IEA
- fan1.L (FANCD2/FANCI-associated nuclease 1 L homeolog): enables, IEA

GO term: phosphodiesterase I activity
Catalysis of the sequential hydrolytic removal of 5'-nucleotides from the 3'-hydroxy termini of 3'-hydroxy-terminated oligonucleotides.
Identifier: GO:0004528
Parent terms: is a exonuclease activity; is a phosphoric diester hydrolase activity
